Organism: Saccharomyces cerevisiae
Source: YeastEnrichr library InterPro Domains 2019
Set type: genes whose proteins contain a domain or belong to a family

Genes (11):
ADH1 ADH2 ADH3 ADH5 ADH7 AST1 AST2 SOR1 SOR2 XYL2 ZTA1

Gene set: Polyketide synthase, enoylreductase domain
